Organism: Caenorhabditis elegans
Source: WormCat

Genes (27):
arrd-14, arrd-4, arrd-10, arrd-26, arrd-15, arrd-6, ttm-2, arrd-2, arrd-1, arrd-19, arrd-13, arrd-7, arrd-24, arrd-8, arrd-17, arrd-5, arrd-18, arrd-16, arrd-3, arrd-12, arrd-23, arrd-11, arrd-27, arrd-25, arrd-22,
arr-1, arrd-9

Category: Signaling: heteromeric G protein: arrestin
